# focal adhesion

Organism: Drosophila melanogaster
Source: Gene Ontology annotations
Aspect: cellular component
Evidence codes: IBA biological aspect of ancestor; IDA direct assay; IEA electronic annotation; ISS sequence or structural similarity; TAS traceable author statement

A cell-substrate junction that anchors the cell to the extracellular matrix and that forms a point of termination of actin filaments. In insects focal adhesion has also been referred to as hemi-adherens junction (HAJ).

Genes annotated directly (26):
- Actn (alpha actinin): located in, TAS PMID:10908592
- aux (auxilin): located in, IEA
- by (blistery): is active in, IBA | located in, IDA PMID:19903692; IEA
- ckn (caskin): is active in, IBA | located in, IDA PMID:21430143
- Cortactin (cortactin): located in, IEA
- Fak (Focal adhesion kinase): located in, TAS PMID:10908592; IDA PMID:11970894; IDA PMID:19903692; IEA
- Git (G protein-coupled receptor kinase interacting ArfGAP): located in, IEA
- if (inflated): located in, IDA PMID:19903692
- Ilk (Integrin linked kinase): is active in, IBA | located in, TAS PMID:10908592; IDA PMID:19903692
- kug (kugelei): located in, IDA PMID:19906848
- LanB1 (LanB1): located in, IDA PMID:34496252
- Lar (Leukocyte-antigen-related-like): located in, IDA PMID:21430143
- Lasp (lasp): is active in, IBA | located in, IDA PMID:18655828
- Liprin-alpha (Liprin-alpha): located in, IDA PMID:21430143
- mew (multiple edematous wings): located in, IDA PMID:19903692
- mys (myospheroid): is active in, IBA | located in, IDA PMID:19903692; IDA PMID:34496252; IEA
- p130CAS (p130CAS): located in, ISS; IEA
- Pak (p21-activated kinase): colocalizes with, IDA PMID:8628256 | located in, IEA
- parvin (parvin): is active in, IBA | located in, IDA PMID:22454516
- Pax (Paxillin): is active in, IBA | located in, IDA PMID:19903692; IEA
- rhea (rhea): is active in, IBA | located in, TAS PMID:10908592; IDA PMID:19903692; IDA PMID:34496252; IEA
- scb (scab): located in, TAS PMID:10908592
- stck (steamer duck): is active in, IBA | located in, IDA PMID:19903692; IEA
- Tsp (Thrombospondin): is active in, IDA PMID:17314133
- Vinc (Vinculin): is active in, IBA | located in, TAS PMID:10908592
- Zasp52 (Z band alternatively spliced PDZ-motif protein 52): located in, IDA PMID:19903692; IDA PMID:24846727

Genes annotated directly: is active in, IBA (6):
PVRAP, Itgbn, Pldn, Zyx, ena, Egfrap

Identifier: GO:0005925
Synonyms: connecting hemi-adherens junction; focal contact; HAJ; hemi-adherens junction
Parent terms: is a cell-substrate junction
